KCNJ8 (Homo sapiens): relations recorded in curated interaction databases

KCNJ8 interacts with ABCC8 (HPRD) [PMID 11160857]; ABCC9 (HPRD) [PMID 11007308]; ADAM33 (IntAct/BioGRID) [PMID 28514442, 33961781]; ATP1B4 (BioGRID) [PMID 26186194]; C3orf52 (BioGRID) [PMID 33961781]; CD1A (BioGRID) [PMID 33961781]; CD1B (IntAct/BioGRID) [PMID 26186194, 28514442, 33961781]; CD1E (IntAct/BioGRID) [PMID 28514442, 33961781]; CD3D (BioGRID) [PMID 33961781]; CDH5 (IntAct/BioGRID) [PMID 28514442, 33961781]; EMD (IntAct/BioGRID) [PMID 32296183]; GABRE (BioGRID) [PMID 26186194]; GPR21 (IntAct/BioGRID) [PMID 28514442, 33961781]; HCST (BioGRID) [PMID 33961781]; HFE (BioGRID) [PMID 33961781]; HLA-DQA1 (BioGRID) [PMID 26186194, 28514442, 33961781]; HLA-DQB1 (BioGRID) [PMID 33961781]; HLA-E (BioGRID) [PMID 26186194]; KCNJ11 (BioGRID/HPRD) [PMID 11136227]; KCNJ2 (IntAct/HPRD) [PMID 10559219, 32541000]; KCNMB3 (BioGRID) [PMID 33961781]; KLRC2 (BioGRID) [PMID 33961781]; LRRC55 (BioGRID) [PMID 33961781]; MCOLN3 (IntAct/BioGRID) [PMID 26186194, 28514442, 33961781]; NAALADL2 (IntAct/BioGRID) [PMID 26186194, 28514442, 33961781].
KCNJ8 interacts with NKAIN1 (BioGRID) [PMID 33961781]; P2RX4 (IntAct/BioGRID) [PMID 26186194, 28514442, 33961781]; PLXDC2 (IntAct/BioGRID) [PMID 28514442]; PPIC (BioGRID) [PMID 33961781]; PTH1R (BioGRID) [PMID 26186194]; RXFP1 (BioGRID) [PMID 33961781]; SLC22A2 (BioGRID) [PMID 33961781]; TCTN2 (IntAct/BioGRID) [PMID 28514442, 33961781]; TCTN3 (BioGRID) [PMID 33961781]; TMED6 (IntAct/BioGRID) [PMID 28514442, 33961781]; TMEFF1 (BioGRID) [PMID 26186194]; TMEM130 (BioGRID) [PMID 33961781]; TMEM140 (IntAct/BioGRID) [PMID 32296183]; TMEM54 (IntAct/BioGRID) [PMID 32296183]; TSPAN17 (BioGRID) [PMID 26186194]; TTYH1 (BioGRID) [PMID 33961781]; UPK2 (BioGRID) [PMID 33961781]; WNT8A (BioGRID) [PMID 33961781].